Primary Systemic Amyloidosis
Homo sapiens, Harmonizome dataset DisGeNET Gene-Disease Associations

Link: https://www.disgenet.org/browser/0/1/0/C0281479
Set type: disease
Association: gene-disease associations curated from genetic association studies
Measurement: genetic association by data aggregation from genome-wide association and other genetic association studies

Genes (22):
ACHE AGER APCS APOA1 APOA2 APOA4 APOE APP B2M CALR CRP FGA GSN IGSF3 LECT2 LYZ MEFV PRNP SAA1 TNF TRIM21 TTR
